Organism: Mus musculus
Source: miEAA, miRTarBase mature

microRNAs (8):
- mmu-miR-136-5p
- mmu-miR-15a-5p
- mmu-miR-16-5p
- mmu-miR-223-3p
- mmu-miR-24-3p
- mmu-miR-297a-5p
- mmu-miR-340-5p
- mmu-miR-7b-5p

microRNA set: Ccnt2
